Organism: Homo sapiens
Source: Harmonizome dataset COMPARTMENTS Text-mining Protein Localization Evidence Scores
Set type: cellular component
Association: protein-cellular component associations from automated text-mining of biomedical literature
Measurement: association by text-mining

Genes (10):
LMLN, PIP, PLVAP, RNMT, BRD3, NPTN, LMAN1, PDPN, CD33, TYMS

Gene set: virus tail, major subunit
The part of the viral tail that comprises the most common subunit type. (Gene Ontology, GO_0098019)
